Compound: PD168464
Species: Homo sapiens
Database: Probes & Drugs

Targets (4):
- ACHE (acetylcholinesterase (Yt blood group)): biochemical pActivity 4.91
- BCHE (butyrylcholinesterase): covalent; biochemical pActivity 4.79
- MAOA (monoamine oxidase A): biochemical pActivity 4.65
- MAOB (monoamine oxidase B): biochemical pActivity 5.17
